HPO Gene-Disease Associations
Organism: Homo sapiens
Source: Harmonizome
Phenotype-causing gene mutations of human phenotypes from disease knowledgebases

## hypoglycorrhachia
Abnormally low glucose concentration content in the cerebrospinal fluid. (Human Phenotype Ontology, HP_0011972)
Genes: SLC2A1

## mesocardia
Mesocardia is a abnormal location of the heart in which the heart is in a midline position and the longitudinal axis of the heart lies in the mid-sagittal plane. (Human Phenotype Ontology, HP_0011599)
Genes: CFC1, SRCAP

## hyperglutaminemia
An increased concentration of glutamine in the blood. (Human Phenotype Ontology, HP_0003217)
Genes: ASL, ASS1, OTC

## argininuria
A increased concentration of arginine in the urine. (Human Phenotype Ontology, HP_0003268)
Genes: SLC3A1, SLC7A9

## hypermagnesiuria
An increased concentration of magnesium the urine. (Human Phenotype Ontology, HP_0012608)
Genes: CLDN16, CLDN19

## pyropoikilocytosis
A form of severe hemolytic anemia characterized by erythrocyte morphology reminiscent of that seen in patients after a thermal burn. (Human Phenotype Ontology, HP_0004839)
Genes: SPTA1, SPTB

## onychauxis
Thickened nails without deformity. (Human Phenotype Ontology, HP_0012542)
Genes: INSR

## synotia
A congenital malformation characterized by the union or approximation of the ears in front of the neck, often accompanied by the absence or defective development of the lower jaw. (Human Phenotype Ontology, HP_0100663)
Genes: OTX2, PRRX1

## subretinal exudate
A type of retinal exudate located in the subretinal space between the sensory retina and the retinal pigment epithelium. (Human Phenotype Ontology, HP_0011532)
Genes: NDP

## episcleritis
Inflammation of the episclera, a thin layer of tissue covering the white part (sclera) of the eye. (Human Phenotype Ontology, HP_0100534)
Genes: PSMB8, SLC29A3

## macroorchidism, postpubertal
Genes: FMR1

## dyscalculia
A learning disability involving a math disability can cause such difficulties as learning math concepts (such as quantity, place value, and time), difficulty memorizing math facts, difficulty organizing numbers, and understanding how problems are organized on the page. (Human Disease Ontology, DOID_12568)
Genes: C9orf72, CACNA1A, CHMP2B

## erysipelas
Genes: CCBE1, FAM111B, FAT4, KIF11, MEFV, TNFRSF1A

## glycopeptiduria
Increased excretion of glycopeptides in the urine. Glycopeptides are peptides with carbohydrate moieties covalently attached to the side chains of the amino acid residues. (Human Phenotype Ontology, HP_0012067)
Genes: AGA, NAGA, NEU1

## hemisacrum (s2-s5)
A hemisacral defect involving the sacral vertebrae S2 to S5. (Human Phenotype Ontology, HP_0009790)
Genes: MNX1

## oligosacchariduria
Increased urinary excretion of oligosaccharides (low molecular weight carbohydrate chains composed of at least three monosaccharide subunits), derived from a partial degradation of glycoproteins. (Human Phenotype Ontology, HP_0010471)
Genes: FUCA1, MANBA, NEU1, OCRL

## retrocollis
A form of torticollis in which the head is drawn back, either due to a permanent contractures of neck extensor muscles, or to a spasmodic contracture. (Human Phenotype Ontology, HP_0002544)
Genes: MAPT, PRKRA

## hypoglycinemia
An abnormally reduced concentration of glycine in the blood. (Human Phenotype Ontology, HP_0012277)
Genes: PSAT1

## distichiasis
Double rows of eyelashes. (Human Phenotype Ontology, HP_0009743)
Genes: FOXC2, HSPG2, PUS1, YARS2

## meningoencephalocele
Genes: POMT1

## hyperorality
A tendency or compulsion to examine objects by mouth. (Human Phenotype Ontology, HP_0000710)
Genes: CHMP2B, GRN, MAPT, PSEN1, SHANK3

## brachytelomesophalangy
Disproportionately short middle and distal phalanges compared to the hand/foot. (Human Phenotype Ontology, HP_0005872)
Genes: TRPV4

## megakaryocytopenia
A reduced count of megakaryocytes. (Human Phenotype Ontology, HP_0005548)
Genes: HOXA11, MPL

## hyposthenuria
An abnormally low urinary specific gravity, i.e., reduced concentration of solutes in the urine. (Human Phenotype Ontology, HP_0003158)
Genes: KCNJ1, NPHP1, SLC12A1

## ornithinuria
An increased concentration of ornithine in the urine. (Human Phenotype Ontology, HP_0003532)
Genes: SLC3A1, SLC7A9

## amelia
Congenital absence (aplasia) of one or more limbs. (Human Phenotype Ontology, HP_0009827)
Genes: WNT3

## hydroxyprolinemia
An increased concentration of hydroxyproline in the blood. (Human Phenotype Ontology, HP_0003260)
Genes: TNFRSF11B

## premaxillary underdevelopment
Reduction in size of the Premaxilla, which is the embryonic structure that forms the anterior part of the maxilla. (Human Phenotype Ontology, HP_0010650)
Genes: GLI2, PTCH1

## pili canaliculi
Uncombable hair. (Human Phenotype Ontology, HP_0002235)
Genes: SKIC2, TP63

## cyclopia
Cyclopia is a congenital abnormality in which there is only one eye. That eye is centrally placed in the area normally occupied by the root of the nose. (Human Phenotype Ontology, HP_0009914)
Genes: OTX2, PRRX1, SHH, SIX3

